Organism: Schizosaccharomyces pombe
Source: PomBase single-locus phenotype annotations

Genes whose perturbation gives this phenotype (7):
- ams2 (GATA-type transcription factor Ams2): ams2delta (deletion, microscopy) PMID:27666591
- chp1 (heterochromatin (HP1) family chromodomain protein Chp1): chp1delta (deletion, Chromatin immunoprecipitation experiment) PMID:22474355
- chp2 (heterochromatin (HP1) family chromodomain protein Chp2): chp2delta (deletion, Chromatin immunoprecipitation experiment) PMID:22474355; chp2delta (deletion, Chromatin immunoprecipitation experiment) PMID:15372076
- cnp1 (centromere-specific histone H3 CENP-A): cnp1-1 (amino_acid_mutation, Not assayed or wild type, microscopy) PMID:19217404
- scm3 (CENP-A histone chaperone Scm3): scm3-106 (amino_acid_mutation, Not assayed or wild type, Co-immunoprecipitation experiment) PMID:19217404; scm3-15 (amino_acid_mutation, Not assayed or wild type, Co-immunoprecipitation experiment) PMID:19217404; scm3-139 (amino_acid_mutation, Not assayed or wild type, Co-immunoprecipitation experiment) PMID:19217404; 1 more
- set1 (histone H3-K4 methyltransferase Set1): set1delta (deletion, Chromatin immunoprecipitation experiment) PMID:12193658
- swi6 (heterochromatin (HP1) family chromodomain protein Swi6): swi6-sm1 (unknown, Not assayed or wild type, cell growth assay) PMID:18716626; swi6delta (deletion, Chromatin immunoprecipitation experiment) PMID:15372076

Further genes annotated to more specific terms (31):
iec5, hrp3, psc3, epe1, lem2, eso1, tor1, msc1, nuf2, sfh1, nht1, clr3, hht2, SPOM_SPAC9G1.08C, psm3, cul4, tfs1, mlo3, rpt4, clr4, poz1, cid14, pob3, pof3, ago1,
mis12, cbp1, alm1, iec1, hht3, fft3

Phenotype: normal protein localization to centromeric chromatin
A cell phenotype observed in the vegetative growth phase of the life cycle in which the localization of a protein to centromeric chromatin is normal (i.e. indistinguishable from wild type.
Identifier: FYPO:0005072
Synonyms: normal protein localisation to centromeric chromatin during vegetative growth; normal protein localization to chromatin at centromere
Parent terms: is a normal protein localization to chromatin during vegetative growth; is a normal protein localization to centromere during vegetative growth
Child terms with annotated genes: normal protein localization to CENP-A containing chromatin (8); normal protein localization to centromeric heterochromatin (26)
